chondroitin sulfate biosynthesis
Mus musculus, MouseCyc, ConsensusPathDB

Genes (17):
- B3galt6 (UDP-Gal:betaGal beta 1,3-galactosyltransferase, polypeptide 6)
- B3gat1 (beta-1,3-glucuronyltransferase 1)
- B3gat2 (beta-1,3-glucuronyltransferase 2)
- B3gat3 (beta-1,3-glucuronyltransferase 3)
- B4galt7 (beta-1,4-galactosyltransferase 7)
- Chpf (chondroitin polymerizing factor)
- Chst11 (carbohydrate sulfotransferase 11)
- Chst12 (carbohydrate sulfotransferase 12)
- Chst15 (carbohydrate sulfotransferase 15)
- Chst3 (carbohydrate sulfotransferase 3)
- Chst7 (carbohydrate sulfotransferase 7)
- Chsy1 (chondroitin sulfate synthase 1)
- Chsy3 (chondroitin sulfate synthase 3)
- Csgalnact1 (chondroitin sulfate N-acetylgalactosaminyltransferase 1)
- Csgalnact2 (chondroitin sulfate N-acetylgalactosaminyltransferase 2)
- Xylt1 (xylosyltransferase 1)
- Xylt2 (xylosyltransferase II)
